Transcription factor: ZNF836 (zinc finger protein 836)
Species: Homo sapiens
Database: ChEA3 tissue library, cervix
Content: genes co-expressed with the factor in samples of this tissue

Co-expressed genes (300):
MS4A4E, CTD-3105H18.18, DPF3, USP27X, MED15P9, DOK2, NTNG2, RBM43, CDH7, ADRB1, CACNA1D, ZNF385D, RP11-483G21.3, GPM6B, CT55, NOVA1, FAM124A, SLC26A4, RP11-350G24.2, PPIL6, FKBP9P1, LLNLF-187D8.1, CD3G, HTATSF1P1, HMGB3P24,
ZNF792, PIGX, GNRHR2P1, AC002310.17, RPS3AP46, TBR1, USF1, IRX2, RP11-788M5.3, HABP2, FOXJ1, OR2A2, GAPDHP68, ATP5MC2P4, KRT18P36, DNAJB5P1, BCLAF1P2, HMGN1P16, RNF5P1, RNF122, RP11-638L3.4, SHISA2, FBXL17, ADAMTS18, CT45A9,
ZNF683, MYADML, CT45A8, ASPRV1, CBX3P9, SPMIP5, RP1-203P18.1, AC083899.1, GDF5, ANKS1B, SPATA4, KLHDC1, RP11-475E11.9, RPSAP6, LRRC4C, GPLD1, GLDN, KCNMB4, SIX3, RP11-680E19.1, SHANK1, LIN52, NIFKP4, ICAM2, MYO3B,
NUDT4B, NUDT4P2, RPS2P45, GRIA4, MTX1LP, AC091493.1, ATP8A2, F8A2, ENPP1, ZNF286B, RP11-1021N1.1, RAB12, NKX3-1, RPL7AP66, PDILT, RP4-569D19.5, RP11-820K3.2, RP5-928E24.4, MEMO1, NOVA2, DPP6, CTD-2062F14.2, TRIM67, AFMID, ZNF483,
GCM1, MSX1, RP11-154D6.2, MOV10L1, AC008686.1, SLC25A48, CELF5, ZNF333, ITPRIPL1, MUC17, ZNF688, MIR9-1HG, TPI1P1, FILIP1, ABC13-48559800H2.1, PAK5, EMCN, DAW1, OPRK1, ZNF66, CDKL1, BTBD7P1, SLC60A2P1, PCDHGB6, NEUROD1,
LRRC37A, DAPL1, C9orf78, ANKS4B, SERAC1, AGBL2, AC005086.2, ANK3, ABC7-42418200C9.1, FAM184B, CEBPZOS, PMF1-BGLAP, CPEB1, DCLRE1C, BCL10, NOX4, GPR35, UBTFL11, ADAM5, RHD, CACNA1E, PDE11A, ITGAD, BAG4, RSRC1,
ICA1L, DNAAF19, SHOX, LMO3, GNPTAB, PAX5, KLK7, SLC22A2, GLRA1, RND2, KLK2, SYCE1L, ZNF570, RP11-325O24.5, GNG3, FAM149A, ELAVL3, RP11-717K11.2, POU2F3, AC074141.3, IPO8P1, PSG2, BROX, ARHGAP44, FOXP2,
IL1RAPL1, KBTBD7, RP11-29H23.5, B3GNT7, TCEANC, CCL26, FAM110D, MPZL3, PPARA, FAM76A, RSPH10B2, LRRC19, CDH4, RP11-266L9.1, HNF1B, MOGAT3, MIGA1, AC013470.6, MS4A10, TSPOAP1, SHROOM1, KCNT1, KLHL30, CTD-2521M24.13, SLC36A3,
LYPD4, LDAF1, MDGA2, FAM234B, HMGN1P14, ODAD3, OR8B7P, SLC35G5, PCDHGA10, AICDA, RP1-34L19.1, WBP2NL, ZSCAN4, MAPRE2, AMER3, CH507-9B2.1, RIPPLY3, PPIAL4G, CCNDBP1, RP11-362F19.2, TPSB2, BTN3A2, CCNC, ANKRD13D, IRF4,
ZSWIM1, RP11-484L7.1, RSPH10B, SLC15A1, EMX2, SRGAP2B, RP11-451G4.2, DNAH2, AC004386.4, LRRC27, CDH9, SYCP3, KB-1980E6.2, ACVR2A, NAALADL2, CALHM1, ZNF775, RND1, FOXB1, ZNF578, CELF4, TBPL1, RP5-994D16.11, CRPPA, RP11-628J14.1,
CTD-2165H16.3, MIX23, RP11-24B13.2, GFAP, IL12RB1, SLITRK4, RBFOX3, CNKSR2, CACNA1A, ZBTB20, BPNT1, PER2, RP11-349N19.2, HEPACAM, GBP1P1, CNR2, ZNF280B, ASGR1, STAG2, SH3GL3, SCUBE1, ADCYAP1R1, KLHL34, U2AF1L4, ZNF284,
HS3ST3B1, ZC2HC1C, ZNF514, SARDH, ZNF285, FAM110B, RP11-354K4.1, POPDC2, UNGP1, COMP, VRK3, PRR15L, TRPM8, LANCL3, ME2, ERAP2, PLAG1, ITFG1, PPM1N, RP11-288C17.1, CNGB1, DOK7, RIMKLBP1, RP11-345J4.3, STK31
